# GOBP_REGULATION_OF_CIRCADIAN_SLEEP_WAKE_CYCLE

Organism: Mus musculus
Source: MSigDB 2026.2.Mm, GO biological process

regulation of circadian sleep/wake cycle

Members (37):
- Drd1 (dopamine receptor D1)
- Ptgds (prostaglandin D2 synthase (brain))
- Ghrhr (growth hormone releasing hormone receptor)
- Adrb1 (adrenergic receptor, beta 1)
- Nps (neuropeptide S)
- Nlgn1 (neuroligin 1)
- Casp1 (caspase 1)
- Grin2b (glutamate receptor, ionotropic, NMDA2B (epsilon 2))
- Uts2 (urotensin 2)
- Il6 (interleukin 6)
- Cort (cortistatin)
- Ptger3 (prostaglandin E receptor 3 (subtype EP3))
- Chrnb2 (cholinergic receptor nicotinic beta 2 subunit)
- Alb (albumin)
- Drd2 (dopamine receptor D2)
- Nmu (neuromedin U)
- Ptger4 (prostaglandin E receptor 4 (subtype EP4))
- Ada (adenosine deaminase)
- Kcna2 (potassium voltage-gated channel, shaker-related subfamily, member 2)
- Drd3 (dopamine receptor D3)
- Ptger1 (prostaglandin E receptor 1 (subtype EP1))
- Uts2r (urotensin 2 receptor)
- Pmch (pro-melanin-concentrating hormone)
- Csf2 (colony stimulating factor 2 (granulocyte-macrophage))
- Adora2a (adenosine A2a receptor)
- Ghrl (ghrelin)
- Nr1d1 (nuclear receptor subfamily 1, group D, member 1)
- Parp1 (poly (ADP-ribose) polymerase family, member 1)
- Cartpt (CART prepropeptide)
- Ghrh (growth hormone releasing hormone)
- Opn4 (opsin 4 (melanopsin))
- Mtnr1b (melatonin receptor 1B)
- Fxr1 (FMR1 autosomal homolog 1)
- Per3 (period circadian clock 3)
- Ptger2 (prostaglandin E receptor 2 (subtype EP2))
- Adora1 (adenosine A1 receptor)
- Hcrtr2 (hypocretin (orexin) receptor 2)

Exact source: GO:0042749
